# PMC7018718-41598 2020 59340 MOESM1 ESM.xlsx-Decreased-MCF10A-MCF7-overlap-down

Organism: Homo sapiens
Source: Enrichr library Rummagene signatures
Set type: gene sets mined from supplementary tables of open-access papers
Resource: https://rummagene.com/

Labelled down (155):
ACBD5, ADSS1, AHCTF1, AKAP1, ALDH1B1, ANKRD16, ASB13, ATP2A1, ATRIP, BAZ1A, BCL11B, BCL2, BRIX1, BRWD1, BYSL, CARD10, CASQ2, CCND1, CD59, CDC25B, CDKN2A, CDKN2B, CLCF1, CNOT6L, CPLX1,
CTNND1, CTPS1, CTRL, CTU1, CYP19A1, DDI2, DDX21, DLK2, DLX1, DNAJB12, DOK7, DUSP2, DVL1, DVL1P1, EEF2KMT, ELF3, ENTR1, EXOSC2, FAM86B1, FAM86B2, FBXO5, FGF6, FPR1, FST, FZD8,
GCNT1, GEMIN4, GIMAP8, GNB1L, GPATCH4, GPRIN1, GRWD1, GTPBP10, HDAC7, HEY1, HIP1R, HOXA10, HOXC8, HPDL, HYAL2, IER5L, ITGA2, ITGA5, IVNS1ABP, JMJD4, KCTD15, KHK, KLF10, LTV1, MAT2A,
MBLAC2, MDN1, METTL1, MID1IP1, MLH3, MMD, MRM1, NAA15, NET1, NIP7, NOL6, NOL8, NOP16, NPSR1, NR2C1, NSUN5, NSUN5P2, PAOX, PATE1, PDF, PIGW, PIK3R1, PKP2, PNKD, POLR1C,
POLR1G, POLR3H, PPP1R26, PTGER3, PTPN20, PUM3, PYCR3, QKI, RANBP2, RBM12, RCC1, RECQL5, RIGI, RIOK1, RNASE1, RNF213, RUNX2, S1PR4, SACS, SCO2, SERPINA10, SHISA2, SLC25A19, SLC38A5, SPHK1,
SRSF7, ST3GAL1, TAF4B, TIMM8A, TIMP3, TLCD3A, TMEM158, TNFRSF21, TNFRSF9, TP63, TPBG, TRIM27, TRIM65, TRIOBP, TSC22D3, TSEN2, TUBA3C, TUBA3D, TWIST2, UFSP1, VDR, WAPL, WDR33, WDR4, WDR74,
ZFP36L2, ZHX2, ZIC2, ZMYND19, ZNF696

Study: PMC7018718
